microRNA set: RP11-158M2.2
Species: Homo sapiens
Database: miEAA, NPInter precursor

microRNAs (1):
hsa-mir-320a
